hypertrophic cardiomyopathy 1
Drosophila melanogaster, Alliance of Genome Resources disease annotations

A familial hypertrophic cardiomyopathy that has material basis in heterozygous mutation in the MYH7 gene on chromosome 14q12.

Identifier: DOID:0110307
Synonyms: ASH; asymmetric septal hypertrophy; cardiomyopathy, familial hypertrophic 1; CARDIOMYOPATHY, HYPERTROPHIC, MIDVENTRICULAR, DIGENIC; CMH; CMH1
Parent terms: is a familial hypertrophic cardiomyopathy
Evidence codes: IEA electronic annotation

Associated genes (1):
- Mhc (Myosin heavy chain): implicated via orthology, IEA based on MYH7 (Hsa), Myh6 (Mmu)
